Persistence Of Hyaloid Vascular System MP:0001289
Mus musculus, Enrichr library MGI Mammalian Phenotype Level 4 2024

Set type: genes associated with a phenotype
Resource: http://www.informatics.jax.org/

Genes (190):
Adamtsl4, Agap1, Akr1d1, Alas1, Alg11, Alox15, Angpt2, Apaf1, Aptx, Arhgap44, Tat, Atf7, Atg14, Atn1, Atp11b, Atp1b1, Bcorl1, Bltp1, Bmp4, Cacna2d2, Calhm2, Casp2, Casz1, Cbx2, Ccbe1,
Ccnt1, Cdk5rap3, Chrnb2, Cidec, Cldn4, Clstn1, Col18a1, Col4a5, Coq6, Cox5b, Crabp1, Csnk1g2, Cstf3, Cth, Cthrc1, Cxcr4, Cyb561a3, Cyba, CYP4F11, Cyp7a1, Dbnl, Dnajb11, Dnase1l2, Dnm1l, Dnmt3l,
Dop1a, Dst, Eef1akmt2, Eif2s2, Emilin3, Etfb, Fah, Fam120b, Fam162a, Fancd2, Fbxo30, Fgd5, Fgfr1op2, Frmd6, Fst, Fzd4, Gabrg2, Galk2, Gfpt1, Gmps, Gne, Gnpat, Hacd1, Hmbox1, Hmmr,
Hnf4a, Ints10, Ints15, Kctd1, Kifc2, Kirrel1, Klf7, Klhl12, Lactb, Lama1, Lef1, Tbx1, Lmcd1, Lpp, Lrp5, Mapt, Mettl23, Mfsd1, Mocs2, Mrpl18, Msi2, Mynn, Myo10, Myo7a, Nadk2,
Nbas, Ncoa3, Ncor2, Nr2e1, Nr2f1, Ntf5, Nucks1, Orc6, Ostf1, Pcdh18, Pcnt, Pcsk1, Pdcd7, Pdhx, Pdzrn3, Pi16, Pip5k1c, Plac8, Plxna4, Rbp4, Prc1, Prkcz, Prkd2, Ptma, Ptpn18,
Ptpru, Pygo2, Qars1, R3hcc1l, Rab11a, Rab3gap2, Rabgap1, Rad51ap1, Rarb, Rbl2, Rcn1, Rfk, Ric8a, Riok3, Ror2, Rpl24, Rusc1, Rxfp3, Ryk, Sema3e, Septin2, Sesn1, Slc25a30, Slc44a3, Slc6a20b,
Xdh, Sostdc1, Sox30, Sox4, Spi1, Spin1, Sptan1, Ssr1, Stmn4, Stx5a, Syde1, Tada1, Tcf21, Tgds, Tgfb2, Tgm6, Thop1, Tle3, Tmcc2, Tomm40, Top2b, Tph2, Trp53, Tspan12, Tspan8,
Tusc3, Txnl1, U2af1, Usp38, Vangl2, Vcan, Vegfa, Wnt2b, Xbp1, Ylpm1, Zbtb4, Zbtb43, Zfp423, ZNF117, Zswim6
